# proton motive force-driven mitochondrial ATP synthesis

Organism: Arabidopsis thaliana
Source: Gene Ontology annotations
Aspect: biological process
Evidence codes: IBA biological aspect of ancestor

The chemical reactions and pathways resulting in the formation of ATP driven by transport of protons across a mitochondrial membrane to generate an electrochemical gradient (proton-motive force).

Genes annotated directly: involved in, IBA (9):
AT1G51650, AT2G19680, AT4G26210, AT4G29480, AT5G08670, AT5G08680, AT5G08690, ATP5, atpB

Identifier: GO:0042776
Parent terms: is a proton motive force-driven ATP synthesis; part of oxidative phosphorylation
